# substance K receptor activity (GO:0016497)

Organism: Homo sapiens
Source: miEAA, GO Annotations indirect mature

microRNAs (16):
- hsa-miR-1976
- hsa-miR-4722-3p
- hsa-miR-6727-3p
- hsa-miR-1227-3p
- hsa-miR-483-3p
- hsa-miR-6742-3p
- hsa-miR-661
- hsa-miR-335-5p
- hsa-miR-3116
- hsa-miR-7703
- hsa-miR-4793-3p
- hsa-miR-4252
- hsa-miR-6823-5p
- hsa-miR-4293
- hsa-miR-1178-5p
- hsa-miR-6747-3p
